Organism: Homo sapiens
Source: Harmonizome dataset DepMap CRISPR Gene Dependency
Set type: cell line
Association: gene-cell line associations by sensitivity of cell line to gene knockdown
Measurement: relative cell proliferation

Genes (906):
PPFIA3, LIM2, FHOD3, SLAMF7, FAM120C, SIGLEC12, PIPOX, SEMA5B, ATXN3, FKTN, CIB3, TOM1, BLZF1, SENP2, TRPS1, C19orf81, KCTD19, CSF2, PDZD2, LRRC3B, SCTR, BAIAP3, GATD3, SIGLECL1, KLHL31,
OR1K1, CCDC88C, SLC39A6, ZNF836, FBLN1, OR2C1, VWA3B, MLIP, C19orf84, FBH1, IL3, CRTC1, NEK8, LIN7B, VSIG10L, FHIP1A, FUT2, KIFAP3, SIM1, SGSM1, FAS, TNF, PLPPR5, EFCAB5, ACTL7A,
AAK1, KSR1, DOC2A, CCDC14, CES3, BAMBI, LPCAT2, LCE6A, TP53I13, WBP2NL, IL17A, GSAP, EREG, NTMT2, PTF1A, LIPJ, UBASH3A, DCAF8L1, S100Z, TMIGD1, ZNF648, SIGLEC8, MTMR11, ZNF263, AVEN,
CLDN18, TRO, NOS2, KCNAB3, TYRP1, SHMT1, TUBB4A, UGT2A1, PRRG2, AMHR2, HPS3, SMYD1, DEPP1, SAMD9L, HSD3B7, PARM1, MSS51, SFTPB, PBX4, ASTL, SLC22A16, WNK3, CAMKK1, SELP, ZPBP2,
CEBPE, FYN, UBQLN2, FIMP1, ELAVL3, BARX1, SMIM2, CRLF1, RETSAT, CNTNAP3B, ABCC3, TNRC6B, C15orf62, GPR148, REEP1, SCP2D1, RAB33A, ZNF333, BIN1, POMK, LAX1, OR7A5, CCDC88A, CACNB1, NGFR,
AFM, OR7C1, LRRC1, REEP5, KRT18, SLC13A1, KY, PKHD1, SLC12A1, ZFYVE9, CSF1, CRYBA1, OR11H6, AEBP1, SUSD1, PLXNA2, PRICKLE1, ANP32D, PNPLA5, TCP11, SMUG1, SLC16A2, TRAF4, S100A2, HACL1,
TRPV1, FAM24A, CTIF, PNRC1, CMTM3, PHF19, IL9, OPRK1, PDILT, NTN5, SPRY1, ROS1, PDE4C, MINDY1, GNLY, ELMOD3, AFP, NAPSA, HAO1, PAX1, MAP4K4, TMEM161A, CXCL14, NTRK2, FGD5,
KCNN1, SKOR1, VN1R4, UBE2E2, RARRES2, GRIN3A, CD37, IFT80, RNF115, MARCHF10, KCNAB1, OR1N1, LRRC59, FBP1, PRAMEF4, TCAF1, IVNS1ABP, PRR23C, ASPSCR1, NR2F6, VASH1, OR8S1, ZNF200, MPP7, PALMD,
STYXL2, ACSS1, PGM2, CD48, OR1I1, ABITRAM, GOSR1, RIPK4, SPMAP2L, TIPE2, PLAA, FASTKD1, MLLT11, CAPN11, PDGFRA, ZNF510, COLGALT2, ZNF175, GATA3, RGSL1, GLDC, OVOL1, ST3GAL5, KCNG1, PPIL6,
TRABD2A, GRK5, ZNF711, MT1A, PHF8, ZNF700, WFIKKN2, PLA2G6, AGXT2, PCBP3, OR4S1, RFX5, CA12, NUMBL, TMEM8B, TSPAN16, SLC43A1, HPSE2, FKBP8, ZNF114, SLC16A9, MVP, KLHL26, APEX2, RASIP1,
DMPK, CRHR2, GPC2, LGALSL, RNF220, DNAJC5B, EBLN1, GDF9, KRTAP10-8, KRTAP6-2, PIWIL3, RAD18, LALBA, MAOB, MYO18A, AKT1, ETFB, GCHFR, CLCA2, BEAN1, ZNF625, ARRDC2, ITGA11, CLPS, ZBTB22,
SLC23A1, FMO4, UPK3A, USHBP1, KRTAP24-1, CEP78, PDHX, HIVEP3, ART4, TAOK2, GAB1, WNT7A, ASF1B, LASP1, HERC3, CALML4, BCL9, CER1, OR1L8, ASPDH, SIPA1, TNFAIP6, HAVCR1, CD101, RASGRP1,
ZG16, ACSF2, ELFN1, ANKRD13D, UBL4B, EPB41, CASP7, WDPCP, LRRC25, ADAMTS19, PRR5L, SH3BP5, AMPD1, TAOK1, SLC2A5, FAM222B, HEPHL1, ASL, FAM187B, EHD4, HOXB7, GC, MYO9B, COQ8A, HPCA,
TBX10, MAPKBP1, PPP1R14D, VWC2, SUCLG2, MC5R, DCANP1, PGAP3, GIP, UPRT, CORO6, ATP6V1E2, FAM107A, CYP3A5, AFF3, SH3BP1, SLF1, NGF, BTN3A1, PIANP, IL12RB2, GCNT3, BCKDK, LYG1, SLC25A42,
DBN1, PLA2G4E, TSN, SLC25A47, PTGFR, LRRC15, ANO8, EMID1, SLC5A9, F7, ATP7A, CORIN, ATP10B, HAPLN4, SIAH1, TLX2, C19orf73, NKG7, VWA7, IYD, KDM7A, PARP10, DOK1, ARHGAP30, MSH4,
SPNS2, GRK2, ERICH6B, GYPC, PROKR1, C9orf152, SMCR8, TNFSF11, GPR68, SPTB, CEP68, FSCN1, ENAM, PRMT6, MARF1, SPAG9, HS3ST5, FAM184B, DENND10, TPST1, SLC22A12, PDP2, KRT6C, ABCA4, ATP6V1G2,
SSUH2, GNAT2, GDPD2, CHRM2, SIRT3, CYP2C8, SLC26A8, PAK6, SLC7A14, SPAG6, ANKRD7, QPCT, CREB3L1, KAT6B, CELA1, HGD, TRPC3, DPYSL2, CLRN1, PFKFB1, FHIT, FAM163B, ITM2A, GPR155, TRIM45,
KRTAP12-4, MLXIPL, LTBP3, EBPL, TTLL6, SIGLEC10, CSNK1A1L, ARHGAP4, TEKT4, CLEC4G, ZNF577, TNFSF13B, AKR1C4, FREM1, SKIDA1, INSL3, IFNLR1, FOXA1, CALCR, SWT1, ZNF687, PODN, RNF2, PCDH12, SEBOX,
CTSK, DSE, TMEM221, MAPK8IP1, TAMALIN, CMTM5, USP15, SUSD2, SULF1, TTLL7, KAT2B, EDEM3, IQCN, NWD1, TLX3, MAGEB6, PPP2R5B, CASR, SEMA6B, COA4, FKBP4, FLRT1, CHP1, CXorf38, TCHHL1,
HBS1L, UNC13A, MAP1A, GSX1, SLC4A5, KLK7, SPACDR, MS4A8, SLC60A1, CAT, POF1B, CIMAP3, RNASE13, UNC5CL, EFCAB12, RASA3, HYDIN, DEFB112, BMP15, GRHL2, OIT3, FCHO1, REG3A, KREMEN1, TANC1,
BPIFB1, ITGAX, OMP, NPAS4, ABCA13, UBE2E1, GRIK1, SLC6A17, EPHB1, GPR6, CITED1, KCNA10, AKR7A3, GPR78, GDF1, PYY, CD69, PSRC1, DLEU7, CD33, PRM2, KLK2, APBA1, STOML1, SUGP2,
FBLN5, FNDC3A, HSD3B2, SAMD5, CAPN7, NRBF2, OR4D10, GBP5, ERBB2, ITGB2, CHRNB3, TMPRSS11A, VN1R2, GJB5, RHOBTB3, WDR87, RAPGEF4, ZNF33B, ZNF559, LRP2, HAO2, CKLF, ALPL, GCNT1, MDGA1,
LAT, ENPP7, TMC2, CRABP2, STK26, ACSL6, ZNF20, CA11, CLDN11, PHF10, AKNA, VTN, FGF21, PLAAT4, LIMK1, LTB4R2, RFC1, SERPINA1, MPEG1, KLF8, C19orf67, SH3TC1, BNIP5, CYP19A1, DNAJB12,
ADAMTSL4, SLC5A10, LIPC, ERMN, ZNF844, NEIL1, ARHGAP23, PKD1L1, ABAT, TBC1D26, GARNL3, GJB6, TPM4, DUSP29, SORT1, RCBTB1, SLC35D2, PCGF2, TENM4, SKIC2, FBXO34, POPDC3, PSTPIP1, HEBP2, VSIG8,
MAST3, PIP4K2A, LEAP2, ACRBP, LYPD6, CWC27, ZNF697, CYP4F2, BPIFA3, HJV, F10, PLA2G4D, THRB, KCTD21, ETNPPL, LOXL3, ZNF232, NYAP1, MS4A12, NMNAT2, BMP10, SEZ6, RAB35, CLCF1, HOXC8,
DOCK11, TSSC4, CDC42SE1, DTWD2, RDH5, CXCR3, COL12A1, MLKL, IL7R, IGFBP3, ABCB1, TTBK1, MKNK1, GSTP1, KDM6B, ITPRIP, GTF2IRD1, ZNF763, ST8SIA5, GALNT15, ZFP90, HPS1, OR51T1, OR13C4, TRAPPC14,
TMEM97, SELENBP1, CLCC1, RLIM, TTR, PMM1, RAB13, LCP2, AP5Z1, ANKRD33, EXO1, FASLG, SUPT20H, HKDC1, KDM1B, TEKT5, ITGAD, MRTFA, DST, SERPINE1, ANGEL1, PRDM11, CCDC184, GRK7, TWF1,
C1QTNF3, TPPP3, ZFP41, HOMER3, GJC2, C12orf56, MFAP2, OBSCN, KMT2B, SLC9A3, CCR9, AWAT1, CD5, HMCN1, CSDC2, FSCN2, KPRP, NXPH3, GYS1, TAAR1, SSTR1, EPB41L4B, ANKRD13B, PBRM1, GRIK2,
ZKSCAN8, XAGE3, CHST9, S100A12, CXCL3, RORB, DCLRE1A, ALDH1A1, TSPAN13, ZC3H6, HTR3C, GPC3, ADGRE5, HIP1, CAMK2B, RGS22, TH, OR5B2, CCDC83, POGZ, BICD2, LNX1, GCLM, PRR4, MTMR8,
PRDX5, RNF103, TMEM38A, NUSAP1, NAALAD2, TPTE2, ANKRD40, CFAP44, S100A6, HOMEZ, B4GALNT2, PCDHB15, NOTCH3, BRD7, SLC22A4, NMS, CEP131, SRI, NCAN, YIF1B, SCUBE3, ADNP, ZNF527, KCNK2, ANKLE1,
AP1G2, CAPNS1, KLHL34, TMEM43, SAP25, OR13F1, RTN3, PEX11B, RIDA, COLGALT1, GNAI3, C1orf54, FSIP1, TUBB3, OR6C68, GNPDA1, TREML4, MAPK13, DNAJC7, HMHB1, ENTREP3, SPAG17, CASTOR2, FABP4, ATP7B,
VAMP8, QNG1, SLC6A11, TLE1, SAXO1, CCDC146, NCF2, ATP5MC1, ZNF839, FUT1, TGOLN2, TDRD6, ADCK5, FBP2, OR2B11, CRYGD, GIMAP6, SEPTIN8, TEX19, IER5L, SPIB, JMJD7, MCCC2, TNPO2, NACC1,
WDR88, ARL5C, CRHR1, FER1L6, UBA6, CEP85, LYSMD1, MGAT4A, PTP4A2, CD248, HORMAD2, CACNA1S, RNF216, RIIAD1, SKIC3, ZNF506, GMIP, DNAJB4, OR5C1, SSTR2, WNT10B, ATP2B4, CHST3, SLPI, OTX1,
PRR12, CD1D, RNF14, PAGE1, PDE12, CHMP4A, SYNDIG1L, WDSUB1, CDH6, BANF2, NOTCH2, AQP10, CRISP1, BBS12, NFKBIA, BIRC6, MAGEE2, KHSRP, NUTM1, P3H2, CFAP100, RNF167, STXBP1, ZNF395, MMP2,
ZNF19, TMEM41A, GALM, TMEM62, DLX3, OR5M9, MT1M, CORO2B, CD72, ASXL1, VASN, KCND3, FOSL2, TLR5, PRAF2, PEBP1, ZSWIM4, BFSP1, AFMID, MAGEE1, DSG2, PAQR6, H2BW2, SUMF1, MYLK3,
KCNA3, B3GALT1, ORMDL2, SSX5, VTCN1, CTNNBIP1, ANXA3, TEC, WBP4, NEURL2, CCN3, TTC24, KIRREL2, OR9I1, COCH, TEX47, FRMPD2, ASH1L, CPNE2, CBLN3, SLC39A10, C10orf105, FCGRT, IDNK, BANK1,
BPIFA1, SLC12A4, GLYATL3, DTD1, PDHA1, S100A3

Set: HCC202
Breast Ductal Carcinoma In Situ cell line (Cancer Dependency Map)
Link: https://depmap.org/portal/cell_line/ACH-000725
